Organism: Homo sapiens
Source: Harmonizome dataset CCLE Cell Line Gene Expression Profiles
Set type: cell line
Association: gene-cell line associations by differential expression of gene across cell lines
Measurement: gene expression by microarray

High expression (160):
ADAMTS9-AS2, ALPK2, HNF1B, KCNJ15, EFCAB13, RARRES2, BET1, KRT222, NXNL2, TRPC1, CHRDL1, UGT1A6, ECPAS, VSTM4, ACSM5, DNM1, ZNF83, MAP4, DPP4, JAK1, TLCD4, PLEKHH2, VCAN, VCAM1, TASOR,
DCAF6, ABLIM3, MACROD2, GUCA1C, CREB5, HSPA12A, SLITRK4, PTPRD, ZNF436-AS1, JADE1, IMPA2, HBP1, C5orf15, TINAG, CTTNBP2NL, NECTIN3-AS1, PTPA, AHNAK, KCNIP1, KL, SLC17A2, ZFHX4, FILIP1L, SLC17A1, PSG3,
MALT1, TXNIP, LINC00173, ARL3, ZNF148, APOL1, NFKBIZ, LOC171391, FOLR1, LRRN4, FHOD3, STAT1, LOC100422737, DCDC2, PPP2R3A, COBLL1, EVC, DNAAF9, SIM1, GALNT14, TRIM38, RHOBTB1, LINC00312, ZBED10P, HCFC1R1,
SLCO4C1, CRYZ, PIGN, YES1, LPP, OLA1, MBD5, MAN1B1, GLS, HYMAI, BABAM2, ITGB3, KCNJ16, AGRN, SBF2, TIMD4, ZPLD1, PDZK1IP1, VPS13A, UGCG, RRAD, LRRFIP2, PARD3, SNX30, JAG1,
WNT2B, CDH6, DALRD3, BTAF1, KIF12, GFRA1, LRRC61, AGPAT4, HOGA1, LOC100506895, PTPN13, CCDC191, KCNJ8, FMNL2, P4HA3, OGA, ATRNL1, LOC729970, DOP1B, DOCK1, RHEX, RAB9B, HSDL2, GRB14, ADAMTS3,
CYS1, PRICKLE2, CDNF, PPP1CB, RABGEF1, STAC, PAPLN, HDLBP, TPM1, LOXL2, FOSL2, ZNF461, MACF1, HEMK1, RHOC, MOXD1, CDH16, CAMK1, CCNL2, OGFRL1, MMP24, ATP6AP1L, FOXP1-IT1, LAMB1, LOC100507564,
SHTN1, DYNC2LI1, GLIS1, GGTLC1, PSG1, MICAL2, KALRN, SHISA9, LOC100507557, TBC1D8B

Low expression (219):
NPPC, NPC1L1, CCDC141, ELANE, TOP1, TOGARAM2, ARMCX5, DYNLL2, TMEM33, H1-5, LOC401134, RFPL1S, VNN3P, TRPM5, FLJ30679, LOC100505664, CDR1, MRM2, SPMIP10, GKN1, ANKRD11, COQ6, P2RY14, EGR4, PPP1R3A,
BRF1, FMO9P, TAF9, CIITA, LOC643733, HEY2, CFAP299, EPOP, CAMKV, ERH, ZFR, HECTD1, AHSP, TNNI1, PSD, RPS19BP1, TAF3, RHCG, SYNPR, ZFAND2A, SUCLA2, C11orf42, FBXO33, CLPTM1L, NUP58,
NDUFAB1, GUCY2F, GRID2, SLC10A1, TTTY15, CNIH1, CCR6, NAF1, ALDH9A1, RTRAF, HHLA2, BRD2, LOXHD1, INTS15, ELAVL3, TRIM35, CRYGD, MAD2L1BP, GJA5, DOK3, TTN, SNORA71B, KRTAP8-1, VPREB3, PHF5A,
IGHV3-73, PEX26, ALKBH1, CDADC1, FAM3D, HCG4B, TOMM5, LRFN4, ATP1A3, FLRT1, LOC145694, ORC5, PPP2R2A, FGF3, SLC7A5, SLIT1, LOC286177, AHSA1, AP4S1, FTHL17, LRR1, DLST, HINT2, DMRTA2, TSPYL3,
C1QTNF4, CPT1C, CENPL, SLC7A1, FAM3B, PRSS58, ACSF3, LINC01554, ADH1B, PIGH, CRH, SDAD1, FMR1NB, POU3F4, CERS1, OSTCP1, ADAMTS17, TMEM70, TRAPPC2L, VSIG2, TRAV13-1, LOC644135, EI24, DIRAS1, SCML4,
SEC11C, SHISAL1, CHORDC1, CKB, CDCA2, FAM47B, ZC2HC1C, AHSG, PHOX2A, LINC00487, TBX5, IBA57, LMBRD2, GPATCH2L, CWC15, INPP1, CARD14, DCST1, WIPI2, LIN28B, ATXN7L3B, MRPL52, PLCH2, KCNA7, CALB1,
EIF5, EIF2B2, LOC375196, TIMM9, ING2, HSD11B1, DMRT1, SRP19, ZNF469, PCDHB9, CRLF1, IFNA1, TSPAN8, SLC25A19, CYBB, TRIM31, ADAD2, HS3ST4, TAF1D, TAFA2, KIAA0319, TPTE2P6, GLRX5, ZNF560, RBBP8NL,
RFTN2, DNAJB8, SCNN1B, KCNJ4, EFCAB12, BAG1, PRMT5, ADAMTS10, ICAM4, IER5, HSF5, NLGN4Y, NEU2, LMOD2, SMIM43, MRPL57, SYT7, CNTNAP2, TMEM176B, AEN, FSTL5, HMGB3P1, UROC1, UBE2Q1, SPRR2C,
TDRD5, KCNN2, RAB39A, NKAIN1, TTC9B, UBE2K, NEDD8, HEXA-AS1, SLITRK1, CYLC1, YRDC, BRAT1, VPS11, KIF2B, GRM5, LY6K, MAGEA8, CPXM2, TULP1

Gene set: SW1710
disease: carcinoma, transitional cell (Cell Line Ontology, CLO_0009213)
